HP_PARTIAL_DUPLICATION_OF_THE_DISTAL_PHALANGES_OF_THE_HAND
Homo sapiens, MSigDB 2026.2.Hs, Human Phenotype Ontology

Partial duplication of the distal phalanges of the hand. A partial duplication, depending on severity leading to a broad or bifid appearance, affecting one or more of the distal phalanges of the hand. As opposed to a complete duplication there is still a variable degree of fusion between the duplicated bones. [https://orcid.org/0000-0002-0736-9199]

Exact source: HP:0010004

Members (8):
CANT1, DVL1, FGFR2, FLVCR1, KIF7, PAH, PPP2R3C, TWIST1
